Organism: Homo sapiens
Source: Enrichr library CellMarker 2024
Set type: marker genes of a cell type
Resource: http://bio-bigdata.hrbmu.edu.cn/CellMarker/

Genes (25):
- CCL14 (C-C motif chemokine ligand 14)
- CCL21 (C-C motif chemokine ligand 21)
- CCN2 (cellular communication network factor 2)
- CD24 (CD24 molecule)
- CD34 (CD34 molecule)
- CDH1 (cadherin 1)
- CLDN4 (claudin 4)
- CLDN5 (claudin 5)
- DSP (desmoplakin)
- EGFL7 (EGF like domain multiple 7)
- IFI27 (interferon alpha inducible protein 27)
- IGFBP7 (insulin like growth factor binding protein 7)
- KRT18 (keratin 18)
- KRT19 (keratin 19)
- MGP (matrix Gla protein)
- NNMT (nicotinamide N-methyltransferase)
- OCLN (occludin)
- PECAM1 (platelet and endothelial cell adhesion molecule 1)
- RGS5 (regulator of G protein signaling 5)
- SOCS3 (suppressor of cytokine signaling 3)
- SPARCL1 (SPARC like 1)
- TFF3 (trefoil factor 3)
- TM4SF1 (transmembrane 4 L six family member 1)
- TXNIP (thioredoxin interacting protein)
- VWF (von Willebrand factor)

Gene set: Endothelial Cell Ovary Human
